Gene list: LINCS L1000 Chem Pert
Species: Homo sapiens
Database: Enrichr library Enrichr Libraries Most Popular Genes
Set type: genes that appear most often in gene set libraries or data types
Resource: http://amp.pharm.mssm.edu/Enrichr

Up-regulated or higher (100):
AASS ADCY2 ADCYAP1 ADH5 AKR1C2 AMDHD2 AP2S1 APEH APMAP APOE AQP1 ARHGAP28 ARHGAP35 ARID5B ASRGL1 ATP2B1 ATXN2L AURKA BTF3P11 C11orf71 C2CD5 C5 C6orf62 CA12 CALU
CAPN10 CARMIL1 CBLL1 CCDC144A CCDC59 CCL25 CCND2 CCR9 CD44 CDC14B CDH3 CDHR1 CEP76 CFH CLU COL1A1 CPD DICER1 DPT DSG2 DTNA EI24 EPOR ERLIN1 ESR1
FBXL12 FOXC2 HAVCR1 HEMK1 HLA-DRA HLF HMOX1 HNF4G HOMER2 HSD17B11 HSP90B1 HSPH1 HTR5A HUNK HUS1 IGHM IL16 JPT2 JUN LAP3 MARS1 MELK MNAT1 NAXD NOTCH1
NR0B1 NR0B2 PHGDH PKP3 PLCE1 PLS1 PPFIBP2 PRCP PTK2B PTMA RAD50 SH3BP5 SLC27A3 SMC1A SNCA SYNGR3 TBC1D1 TM4SF1 TRIM13 UBE2C UBQLN2 WASHC3 XK ZNF586 ZNF821

Down-regulated or lower (100):
- ABHD2 (abhydrolase domain containing 2, acylglycerol lipase)
- ACTB (actin beta)
- ADCY2 (adenylate cyclase 2)
- ADM (adrenomedullin)
- AKR1C1 (aldo-keto reductase family 1 member C1)
- ALDOA (aldolase, fructose-bisphosphate A)
- ARHGAP25 (Rho GTPase activating protein 25)
- ASB1 (ankyrin repeat and SOCS box containing 1)
- ASGR2 (asialoglycoprotein receptor 2)
- ASMT (acetylserotonin O-methyltransferase)
- ATP2A3 (ATPase sarcoplasmic/endoplasmic reticulum Ca2+ transporting 3)
- ATP6V1D (ATPase H+ transporting V1 subunit D)
- ATXN7L1 (ataxin 7 like 1)
- AURKA (aurora kinase A)
- BABAM2 (BRISC and BRCA1 A complex member 2)
- BAD (BCL2 associated agonist of cell death)
- BHLHE40 (basic helix-loop-helix family member e40)
- C6orf62 (chromosome 6 open reading frame 62)
- CA12 (carbonic anhydrase 12)
- CACNA1I (calcium voltage-gated channel subunit alpha1 I)
- CACNB1 (calcium voltage-gated channel auxiliary subunit beta 1)
- CALM1 (calmodulin 1)
- CALU (calumenin)
- CASP3 (caspase 3)
- CCL5 (C-C motif chemokine ligand 5)
- CCNA2 (cyclin A2)
- CD24 (CD24 molecule)
- CDC14B (cell division cycle 14B)
- CDC20 (cell division cycle 20)
- CDC25A (cell division cycle 25A)
- CDC6 (cell division cycle 6)
- CDK1 (cyclin dependent kinase 1)
- CHIC2 (cysteine rich hydrophobic domain 2)
- CNOT4 (CCR4-NOT transcription complex subunit 4)
- COPB2 (coat protein complex I subunit beta 2)
- CPNE6 (copine 6)
- DAXX (death domain associated protein)
- DEGS1 (delta 4-desaturase, sphingolipid 1)
- DHRS2 (dehydrogenase/reductase 2)
- DSP (desmoplakin)
- DTL (denticleless E3 ubiquitin protein ligase adapter)
- DUSP3 (dual specificity phosphatase 3)
- DUSP4 (dual specificity phosphatase 4)
- EED (embryonic ectoderm development)
- EGFR (epidermal growth factor receptor)
- EHMT1 (euchromatic histone lysine methyltransferase 1)
- EIF5A (eukaryotic translation initiation factor 5A)
- EML3 (EMAP like 3)
- FEN1 (flap structure-specific endonuclease 1)
- FERMT2 (FERM domain containing kindlin 2)
- FGFR2 (fibroblast growth factor receptor 2)
- FOSL1 (FOS like 1, AP-1 transcription factor subunit)
- GATA3 (GATA binding protein 3)
- GFI1B (growth factor independent 1B transcriptional repressor)
- GINS1 (GINS complex subunit 1)
- GINS2 (GINS complex subunit 2)
- HBB (hemoglobin subunit beta)
- HFE (homeostatic iron regulator)
- HLA-DMA (major histocompatibility complex, class II, DM alpha)
- HLA-DRA (major histocompatibility complex, class II, DR alpha)
- HROB (homologous recombination factor with OB-fold)
- HSPH1 (heat shock protein family H (Hsp110) member 1)
- IER3 (immediate early response 3)
- IGHM (immunoglobulin heavy constant mu)
- JADE2 (jade family PHD finger 2)
- JMJD6 (jumonji domain containing 6, arginine demethylase and lysine hydroxylase)
- KIF14 (kinesin family member 14)
- LINC01565 (long independently transcribed non-coding RNA 1565)
- LPGAT1 (lysophosphatidylglycerol acyltransferase 1)
- LSR (lipolysis stimulated lipoprotein receptor)
- MAPKAPK2 (MAPK activated protein kinase 2)
- MELK (maternal embryonic leucine zipper kinase)
- MYL9 (myosin light chain 9)
- NALF2 (NALCN channel auxiliary factor 2)
- NTRK2 (neurotrophic receptor tyrosine kinase 2)
- OXCT1 (3-oxoacid CoA-transferase 1)
- PCLAF (PCNA clamp associated factor)
- PLK1 (polo like kinase 1)
- POLE2 (DNA polymerase epsilon 2, accessory subunit)
- RECK (reversion inducing cysteine rich protein with kazal motifs)
- RFC2 (replication factor C subunit 2)
- RFX5 (regulatory factor X5)
- RRM2 (ribonucleotide reductase regulatory subunit M2)
- SH3BP5 (SH3 domain binding protein 5)
- SMNDC1 (survival motor neuron domain containing 1)
- STAT5B (signal transducer and activator of transcription 5B)
- TFDP1 (transcription factor Dp-1)
- TGFBR2 (transforming growth factor beta receptor 2)
- TIMM17B (translocase of inner mitochondrial membrane 17B)
- TM4SF1 (transmembrane 4 L six family member 1)
- TOP2A (DNA topoisomerase II alpha)
- XBP1 (X-box binding protein 1)
- ZNF783 (zinc finger protein 783)
- ZNF79 (zinc finger protein 79)
- ZNF821 (zinc finger protein 821)
- ZNF862 (zinc finger protein 862)
- ZNHIT2 (zinc finger HIT-type containing 2)
- ZNHIT6 (zinc finger HIT-type containing 6)
- ZSCAN12 (zinc finger and SCAN domain containing 12)
- ZWINT (ZW10 interacting kinetochore protein)
